GO term: negative regulation of vasculature development involved in avascular cornea development in camera-type eye
Species: Homo sapiens
Database: Gene Ontology annotations
Description: Any negative regulation of vasculature development that is involved in developing an avascular cornea of a camera-type eye.
Identifier: GO:1901346
Synonyms: down regulation of vasculature development involved in avascular cornea development; down regulation of vasculature development involved in avascular cornea development in camera-type eye; down-regulation of vasculature development involved in avascular cornea development; down-regulation of vasculature development involved in avascular cornea development in camera-type eye; downregulation of vasculature development involved in avascular cornea development; downregulation of vasculature development involved in avascular cornea development in camera-type eye
Parent terms: is a negative regulation of vasculature development; part of avascular cornea development in camera-type eye
Aspect: biological process
Evidence codes: IBA biological aspect of ancestor; IMP mutant phenotype

Genes annotated directly (1):
- ANGPTL7 (angiopoietin like 7): involved in, IMP PMID:25622036; IBA
